Organism: Gallus gallus
Source: Gene Ontology annotations
Aspect: molecular function
Evidence codes: IBA biological aspect of ancestor; IEA electronic annotation

Genes annotated directly (2):
- GTPBP3 (GTP binding protein 3 (mitochondrial)): contributes to, IEA
- MTO1 (mitochondrial tRNA translation optimization 1): contributes to, IBA; IEA

GO term: tRNA 5-taurinomethyluridine synthase activity
Catalysis of the reaction: 5,10-methylenetetrahydrofolate + taurine + GTP + H2O + uridine34 in tRNA + A = 7,8-dihydrofolate + GDP + phosphate + 5-taurinomethyluridine34 in tRNA + H+ + AH2.
Identifier: GO:0160236
Parent terms: is a transferase activity; is a catalytic activity, acting on a tRNA
